voltage-gated sodium channel activity involved in bundle of His cell action potential (GO:0086061)
Homo sapiens, miEAA, GO Annotations indirect mature

microRNAs (1):
hsa-miR-192-5p
